# increased transitional stage T1 B cell number

Organism: Mus musculus
Source: Mouse Genome Informatics, Mammalian Phenotype annotations of single-gene genotypes

greater number of a type of transitional stage B cell that migrates from the bone marrow into the peripheral circulation, and finally to the spleen; this cell type has the phenotype surface IgM-positive, surface IgD-negative, CD21-negative, CD23-negative, and CD62L-negative

Genes whose perturbation gives this phenotype (8):
- Eps15 (EGFR pathway substrate 15): Eps15<tm1Noff>/Eps15<tm1Noff> PMID:23226392
- Arhgap17 (Rho GTPase activating protein 17): Arhgap17<tm1b(EUCOMM)Wtsi>/Arhgap17<tm1b(EUCOMM)Wtsi>
- Son (Son DNA binding protein): Son<em1.1Bcgen>/Son<+> PMID:38290089
- Mirc11: Mirc11<tm1Rdhl>/Mirc11<tm1Rdhl> PMID:27084569
- Ptpn22 (protein tyrosine phosphatase, non-receptor type 22 (lymphoid)): Ptpn22<tm1.1Draw>/Ptpn22<tm1.1Draw> PMID:23619366; Ptpn22<tm1.1Draw>/Ptpn22<+> PMID:23619366
- Cd79a (CD79A antigen (immunoglobulin-associated alpha)): Cd79a<tm1.1Rsky>/Cd79a<tm1.1Rsky> PMID:21841126
- Akap13 (A kinase anchor protein 13): Akap13<tm1Segj>/Akap13<+> PMID:19211510
- Ppic (peptidylprolyl isomerase C): Ppic<em1Igc>/Ppic<em1Igc> PMID:33864384

Identifier: MP:0009922
Synonyms: increased T1 stage B cell number; increased transitional one stage B lymphocyte number; increased transitional one stage B-cell number; increased transitional one stage B-lymphocyte number
Parent terms: is a increased transitional stage B cell number; is a abnormal transitional stage T1 B cell morphology
